# Fanconi anemia complementation group Q

Organism: Danio rerio
Source: Alliance of Genome Resources disease annotations
Evidence codes: IEA electronic annotation

A Fanconi anemia that has material basis in compound heterozygous mutation in the ERCC4 gene on chromosome 16p13.

Associated genes (1):
- ercc4 (ERCC excision repair 4, endonuclease catalytic subunit): implicated via orthology, IEA based on ERCC4 (Hsa)

Identifier: DOID:0111093
Synonyms: FANCQ
Parent terms: is a autosomal recessive disease; is a Fanconi anemia
